# phosphoribosylformylglycinamidine cyclo-ligase activity

Organism: Aspergillus nidulans FGSC A4
Source: Gene Ontology annotations
Aspect: molecular function
Evidence codes: IBA biological aspect of ancestor; IEA electronic annotation

Catalysis of the reaction: 2-(formamido)-N(1)-(5-phospho-D-ribosyl)acetamidine + ATP = 5-amino-1-(5-phospho-D-ribosyl)imidazole + ADP + 2 H+ + phosphate.

Genes annotated directly (1):
- ade1 (bifunctional aminoimidazole ribotide synthase/glycinamide ribotide synthase): enables, IBA; IEA

Identifier: GO:0004641
Parent terms: is a cyclo-ligase activity
